MDAPCA2B
Homo sapiens, Harmonizome dataset CCLE Cell Line Gene Expression Profiles

Cell line, established from a metastasis of 63 year old Black male with androgen-independent adenocarcinoma of the prostate. (BRENDA Tissue and Enzyme Source Ontology, BTO_0005050)

Set type: cell line
Association: gene-cell line associations by differential expression of gene across cell lines
Measurement: gene expression by microarray

High expression (603):
PRAC1, CYP4F8, DEFB132, GUCY1A1, ACRV1, PEBP4, SLC45A3, FAM221B, SLC36A1, ACER1, C19orf73, AADAT, PEX10, CDYL2, TMEM45B, HOXB13, KLK3, DAPL1, HSD17B4, MSMB, ACSM1, FYRD1, GFM1, WDR24, MCCC2,
MPC2, ANKRD29, TDRP, RWDD2A, PDE9A, SLC22A23, IDH1-AS1, CPT2, ETV1, PEX11A, SEC22C, FBXO25, CCDC57, SPON2, IVD, MAP9, NKX3-1, ZNF350, SLC25A11, HOMER2, ZNF180, NIPA2, ARFGEF3, SECISBP2L, ABCC4,
LPAR3, PRUNE2, SLC33A2, CERT1, CDK19, PYCR3, ZNF226, DCAKD, MMP20, TMPRSS2, PRAC2, KCNRG, FOLH1, PATE2, ACP3, SLC30A4, MYBPC1, LINC00161, CWH43, KLK2, LAMA3, ZNF615, GBA2, FAAH, MIPOL1,
USP54, LONP2, VWA8, CNNM1, TPD52, LOC100507403, EHHADH, USP43, LGALSL, ZG16B, MESP1, ATPAF1, MTARC1, PLA2G5, SPECC1L, ECI2, PSMA5, AMD1, PCA3, FBXL17, CA4, GLYATL1, C22orf42, RDH11, RPRML,
MRPL41, ZNF577, TEX264, THTPA, ZNF614, CMC2, NCOA1, MTERF4, RNF148, OVGP1, AGTRAP, PLA2G4C, MMP27, GALK2, GAMT, TMEM106C, FFAR2, TMEM50B, C2orf72, CLPP, PLA2G7, LRFN2, ZBTB16, TUT7, HMGCS2,
USP9Y, WDR13, ATP8A2, PLA2G4F, ZNF75D, VDR, STK39, UQCRB, UNC80, NAAA, CRYM, MTFR1, PPP3CA, FECH, PGC, CANT1, GMPPB, POP1, AR, HEBP2, FASN, STK16, FBXO9, ASRGL1, PIGH,
ZNF30, GDPD1, MB, ARHGEF26, MPHOSPH6, HPSE2, CHCHD5, IFT25, ALOX15, ECHS1, TANC1, TRPV6, ETFDH, DNAH8, KLK4, NETO1, MCAT, ELOVL5, TTC36, ST6GALNAC1, LOC100289361, YIPF1, RABEP2, ZNF677, C19orf48P,
ECH1, RNF41, TMEFF2, ACACA, RAMP1, TTC38, GNB4, DTWD2, AUH, POMGNT1, PRSS27, CBY1, TRIM68, AKAP9, PLPP1, SLC39A6, GRPR, NAPA, FAM162A, FAM234B, TMEM42, SERF2, RTN4RL1, SRGAP3, SPG21,
MGST2, HSD11B2, PAK4, MAOA, SLC44A4, RIPOR2, PPP1R1B, SCMH1, ZNF252P, ZNF473CR, REXO2, ABCC11, PPP3CA-DT, ZNF229, THAP4, MTCH2, TFEB, C11orf71, AAK1, CHPT1, C1orf21, FKBP5, COLCA1, TEX11, AAMP,
OAZ3, CNDP2, MCEE, SPRYD4, MAP2K4, C15orf61, AFF3, GDF11, COASY, SCAP, TBX3, UNC13B, OTULINL, TRAF4, AZGP1, DCXR, ERI2, RHOU, PDE8B, APEH, PICK1, MBOAT2, HPN, CPLX3, CNMD,
SYNE4, PRMT6, ETFBKMT, MTOR, CADPS2, TIRAP, FYB2, DNAH5, OPLAH, PTPMT1, LOC93622, LOC145837, NEURL1, MIR497HG, ZNHIT2, ZNF419, MCMDC2, AGPAT3, PLIN1, NDRG3, METTL8, IRX4, FUNDC1, DNAJA4, LIMK2,
MRPS33, RAP1GAP, H2AJ, NUDT4, GNMT, LARS2, PEX11G, SMPD2, ARPIN, SIRAL1, NPY2R, CCDC85A, CLN8, CLDND2, LRRC75B, UTRN, CNFN, DNAJC30, OXSM, SLC25A17, PRRG2, ACAA1, COX18, ZNF132, MCTP2,
DIO1, NEDD4L, SULT2B1, TMEM79, RPS6KA6, HERC3, TP53INP1, MMAB, CAB39L, C16orf46, GALNT18, SCRN3, ORM2, EDA, NPDC1, MRPS18A, ABHD11, SLC26A8, INTS8, C12orf60, ATXN7L3B, MRPS26, PDCD4, MTFMT, NUPR1,
STEAP2, MYRIP, BCDIN3D, MISO1, SCOC, BBS4, ZNF331, RAB3A, PCNX1, AKAP5, RORC, HIGD1A, PSKH1, FAM117B, FMC1, TMED3, TBX1, CGNL1, DHCR24, PLXDC2, MTMR9, ETFA, ALDH4A1, RPRD1A, TSLIG3C,
PSCA, ZNF880, TIMM8B, GTF2H5, LSM4, CNTD1, DESI1, FPR3, SLC27A5, ACSL3, ACTL10, DBI, ACADSB, LRSAM1, CYB5A, PDE12, CISD3, ZNF471, LINC00471, CA13, ANO7, NDUFC1, SNHG14, MPI, C11orf65,
NDUFAF6, BCL2L2, OOSP2, ZBBX, SWSAP1, GFUS, RAB1B, KLK15, OCRL, SFTPA2, ZNF649, EDARADD, EXOSC4, UQCR10, CAMK1, SLC39A4, PITPNA, PLEKHH1, UNC45A, TSPYL1, SEMA3G, ATP6V0D1, GNL3, SPEN-AS1, SLC25A10,
PCTP, ENO1-AS1, TGM4, SLC25A30, C8orf33, SPRY4, RALBP1, RRH, ERCC6L2-AS1, ODC1, ACOX3, MYO1H, TMEM87A, HID1, MIA3, PIGY, URB1-DT, TM9SF3, SPIDR, PPM1E, TRUB1, SUGT1P3, CLDN3, MARS2, NIPA1,
SPDEF, CYP2U1, RASSF3, CAMKK2, UGT2B4, GATD3, UFSP1, CCDC186, SLC4A4, TXNDC16, COMMD5, VSIG10L, GUCY2D, SLC30A9, COQ4, USP47, EPHX2, MRPL38, RGS11, SELENBP1, FSIP1, MCRIP2, STON1, FAM8A1, DNASE1,
CYP11A1, NECAB3, ZNF688, TTTY15, ABCC5, C9orf152, PPP1R7, LNX1, MRPL49, LOC100652972, ZNF518B, PYCR1, ZNF883, SGSM3, GP2, PWAR5, REEP5, ZNF675, KLC2, DCST2, DEGS1, IL17RC, KLHL27, ESRP2, DRD5,
MLX, UPK3A, ASPHD2, ZFAT, JARID2-AS1, RASEF, BLTP1, TRIQK, PCAT4, RAB11A, GFM2, STX19, IL5RA, BROX, SPRYD7, PPP5C, CYB561, GDF15, ORM1, NUDT2, TMEM256, MED11, CDH26, ENDOD1, TMEM141,
C1orf116, GLUD1, ZDHHC9, ATP6V1H, MRFAP1L1, RAB40B, MRPL57, ZNF329, RALGAPA2, SYNJ2BP, SLC35A1, ANAPC16, CYP4F22, UBE2E1, RNF150, RIT2, GFOD2, TRIM14, EFNA5, PACSIN2, ZBTB42, ZNF155, TIGD6, TDH, TTC12,
SLCO2A1, SCGB1D2, BMPR1B, EEF2K, NUDT9, METTL26, GSTA3, GGTLC1, NVL, SERINC5, COPS5, NME4, MBP, SCGB2A1, MRPS28, LYSET, DTNB, SMPDL3B, COA3, HPGD, PLA2G2A, SMAD5-AS1, DCUN1D5, FAM174B, FKSG29,
LY6G5C, LRIG1, LEO1, RAI2, LOC100505716, DHRS13, COG3, GPD1L, CNTLN, TOLLIP, ZNF233, NTPCR, SLC9A2, FOXA1, C2CD2L, FAM219B, NT5DC1, GOT2, WIF1, ARFIP2, ST20-AS1, TMEM100, XPNPEP3, CLCN3, BEND4,
MXD4, DLG3, MINDY3, APRT, CD320, FAM13C, COMT, SLC25A20, WDR44, PEX12, ARHGEF26-AS1, MRPS14, GLOD5, CCDC149, ZNF385B, TTLL6, DNAJC28, SUOX, KLB, LOC100130872, ARRDC1, NOX1, PXMP4, RAB3D, C2orf76,
RAC3, ELOVL7, CYB5D2

Low expression (316):
SMYD2, SENP2, QSER1, C1GALT1, LILRA4, GRAP, HLA-DPB1, LPCAT4, NLRP13, CYP2W1, LDHB, ZNF148, MARCHF7, MBD4, FASLG, AGPS, SORCS1, ASAP1, CDH10, EGR3, MIDEAS, ANXA13, SMARCAD1, PRKCI, CDIN1,
THADA, BRD7P3, LINGO1, DHRS7C, TMEM52B, MSH2, NPFFR2, LRRC20, PIWIL2, ANKS6, ARPP21, ERBIN, JAK1, MAPRE2, ADAMTS20, F7, LHFPL4, QKI, ADGB, UBE2L6, DYRK3, DDX27, CFLAR-AS1, KCNIP4, TBC1D23,
ANP32E, NMI, NXPH1, AMER2, CTSC, NNAT, IL21R, CNPY4, SIMC1, GRK1, TNFRSF1B, DAB1, GALNS, ST6GALNAC4, FOXI1, CRIPT, NMRK2, LINC01590, RASIP1, DBN1, SPO11, PDZD4, CDC14C, DUSP18, MYH3,
LHFPL5, ASTE1, LHX8, TSPAN10, LOC100127974, MAP7D3, APBA1, KIFAP3, PDLIM3, LOC255654, MEIS2, CAP1, GFRA4, OPN3, SMAP1, ASIP, PROX2, LOC100129620, RGS19, MICB, PAM, ANXA2P3, SLC9A3-OT1, LINC00112, CTNNBL1,
CALM2, LRRC8C, ADAR, SLITRK2, LCAT, ALX3, RMP64, LINC02716, CLIP2, CCDC14, PGM2L1, LGALS3, FMNL3, AP1S2, ATG3, DCSTAMP, MAP1A, PRB3, AKR1B1, C3orf85, LCA5, PPP1R18, AMDHD1, ERC2-IT1, ISY1,
ST6GALNAC3, OSBPL3, CDKL2, NRAS, LINC00550, DCLK1, RP1L1, ZIC4, COL24A1, MYO9A, LOC100126784, LOC100130992, LOC100507600, CYP17A1, PLEKHA2, PALB2, TXNDC9, LDAH, STX2, HERPUD2, C16orf86, CALHM4, ZFTA, CSN1S2AP, HTR5A,
FAM171A2, SOX5, CIT, LMO1, IGF2BP3, KCNN1, MARVELD1, PIK3CD, LOC100506319, MFNG, KMO, CLEC1B, GABRR1, GASK1A, PCDH11Y, CDH6, MMP16, NUDT16, CBLN1, CHST13, KRT82, SH3KBP1, IFNE, ZPBP, GPR26,
NUDT5, GNRH1, COL11A1, BMP8B, ATP10D, LCN10, CNTN6, C1QTNF2, CERCAM, ANKIB1, FCHSD2, ADGRL3, BEST3, DECR1, LRGUK, EGR1, CYP2A7, PRR11, GABRQ, CD36, STOM, CELF4, SLC30A8, POLR3C, TIMP2,
CEND1, CFI, VSTM4, PHTF1, APAF1, PWWP2A, SLC5A9, RUSC2, LOC100505498, MSN, ANKLE1, INPP1, NRAD1, APOBEC3C, LINC00226, SPANXA2-OT1, GRIA1, FRMD8P1, SMIM43, CDK6, LOC283914, NPR1, IZUMO2, WT1, SH3GLB1,
TAGLN2, PDE6D, SMCR5, IGF2BP2-AS1, ALPP, ADAM28, SGPP2, FLNA, MUC5AC, PIK3R4, MYL10, ARHGAP23, DENND1C, ST3GAL2, RAB9B, GRIN3B, CCDC34, CCDC82, RPL32P3, TRIM29, PILRA, ANKRD30B, OASL, TKTL2, CCL8,
TAAR1, TCEAL9, QTRT2, DAND5, INKA1, LZTS1, IFI27L2, MS4A2, GH2, DPEP2, CENPF, PIK3CA, CYP4A11, TRPC1, C20orf141, TAAR9, CSNK1G2-AS1, CES3, GPRIN3, TBL1XR1, ELOVL3, ST3GAL3, NTNG1, ARHGEF40, AKAP14,
DICER1, RPN1, ITGB8, NUDT19, NAGS, TXLNB, DNM3, LOC100506504, LOC154872, PLSCR1, POPDC1-AS1, HOXA-AS2, HBQ1, SLC25A26, CD22, VSTM1, SLC2A4, KRTAP9-4, LDB3, SYCN, OPTN, CNEP1R1, ZNF366, NAPEPLD, OSBPL11,
TMSB10, WBP2NL, CFAP221, HLA-A, TOP2A, PRG4, RAB3IL1, FRMPD4, SPRR2C, SPNS2, FCGRT, S100A6, RAB33A, DNAJC6, PPP2R2B, HOXD13
